Disease: fibrosis, neurodegeneration, and cerebral angiomatosis
Species: Homo sapiens
Database: GenCC gene-disease validity submissions
Identifier: MONDO:0032651

Genes (1):
- NHLRC2 (NHL repeat containing 2): limited (autosomal recessive, Ambry Genetics); strong (autosomal recessive, Labcorp Genetics (formerly Invitae)) PMID:29302074 PMID:29423877; definitive (autosomal recessive, G2P) PMID:29423877 PMID:32435055; strong (autosomal recessive, PanelApp Australia) PMID:29423877 PMID:32435055; 1 more
